cel-miR-240-3p
Caenorhabditis elegans, TargetScan Worm 6.2

Method: predicted from conserved seed matches in 3' UTRs; 8mer sites are usually the strongest, then 7mer-m8 and 7mer-A1

Predicted targets with a conserved site (20):
arrd-21 cdh-5 H03E18.1 ehs-1 set-4 ain-1 lfe-2 atf-6 trx-3 atf-8 T04C9.1 dpy-11 epic-2 sax-2 unc-115 hum-5 rab-6.2 hbl-1 rab-5 sem-2
